# embryonic brain development

Organism: Gallus gallus
Source: Gene Ontology annotations
Aspect: biological process
Evidence codes: IBA biological aspect of ancestor; IEA electronic annotation; ISS sequence or structural similarity

The process occurring during the embryonic phase whose specific outcome is the progression of the brain over time, from its formation to the mature structure.

Genes annotated directly (2):
- TBC1D23 (TBC1 domain family member 23): involved in, IBA; IEA; ISS
- RPL10L (ribosomal protein L10-like): involved in, ISS

Genes annotated directly: involved in, IEA (7):
- PRICKLE1 (prickle planar cell polarity protein 1)
- CDC40 (cell division cycle 40)
- PPIL1 (peptidylprolyl isomerase like 1)
- EN2 (engrailed homeobox 2)
- BLOC1S2 (biogenesis of lysosomal organelles complex 1 subunit 2)
- CTNNB1 (catenin beta 1)
- EN1 (engrailed homeobox 1)

Identifier: GO:1990403
Parent terms: is a embryonic organ development
